GO term: queuosine nucleosidase activity
Species: Rattus norvegicus
Database: Gene Ontology annotations
Description: Catalysis of the reaction: queuosine 5'-phosphate + H2O = queuine + D-ribose 5-phosphate.
Identifier: GO:0106432
Synonyms: queuosine nucleoside glycosylase; tRNA queuosine nucleoside glycosylase
Parent terms: is a purine nucleosidase activity
Aspect: molecular function
Evidence codes: IEA electronic annotation; ISO sequence orthology

Genes annotated directly (1):
- Qng1 (Q-nucleotide N-glycosylase 1): enables, IEA; ISO
